Organism: Xenopus tropicalis
Source: Gene Ontology annotations
Aspect: biological process
Evidence codes: IBA biological aspect of ancestor; IEA electronic annotation; ISS sequence or structural similarity

Genes annotated directly (3):
- abitram (actin binding transcription modulator): acts upstream of or within, ISS | involved in, IBA
- fchsd1 (FCH and double SH3 domains 1): acts upstream of or within, IEA | involved in, IBA
- pfn2 (profilin 2): acts upstream of or within, IEA | involved in, IBA

Genes annotated directly: acts upstream of or within, IEA (8):
arpc5 arpc5l baiap2l1 cyfip1 cyfip2 cyria cyrib XB5901009

Genes annotated directly: involved in, IBA (13):
arhgap18, arhgap28, arhgap40, cotl1, cttn, dbn1, dbnl, fchsd2, hax1, hcls1, LOC101734770, pfn1, plekhg2

Further genes annotated to more specific terms (54):
nck2 asb2 svil tmod1 lmod3 tmod4 vasp cdc42ep3 cdc42ep1 capza1 evl twf2 cdc42ep2 lmod1 gsn LOC100496020 kank4 twf1 sptbn1 sptbn4 lmod2 ssh3 nck1 sptb kank3
tmod2 LOC733735 ssh1 baiap2 vil1 flii capg sptbn2 tmod3 scin add1 mtpn hip1r baiap2l2 hip1 kank2 avil add3 ssh2 kank1 add2 capza2 XB5822256 LOC100485322 cdc42ep5
cracd capzb vill cdc42ep4

GO term: regulation of actin filament polymerization
Any process that modulates the frequency, rate or extent of the assembly of actin filaments by the addition of actin monomers to a filament.
Identifier: GO:0030833
Synonyms: regulation of actin polymerization
Parent terms: is a regulation of actin polymerization or depolymerization; is a regulation of protein polymerization
Regulates: regulates actin filament polymerization
Child terms with annotated genes: negative regulation of actin filament polymerization (37); positive regulation of actin filament polymerization (16); regulation of barbed-end actin filament capping (3)
